Organism: Homo sapiens
Source: Human Reference Atlas ASCT+B tables
Organ: allen brain
References: Siletti, Kimberly et al. 2022. "Transcriptomic diversity of cell types across the adult human brain." bioRxiv. https://doi.org/10.1101/2022.10.12.511898; https://doi.org/10.1101/2022.10.12.511898

Gene markers (2):
LINC00261, OTX2-AS1

Cell type: Splat_351, allen brain
Located in: brain
